Organism: Homo sapiens
Source: miEAA, NPInter mature

microRNAs (1):
hsa-miR-29b-2-5p

microRNA set: RP11-274B21.10
